HP_NEURONAL_LOSS_IN_BASAL_GANGLIA
Homo sapiens, MSigDB 2026.2.Hs, Human Phenotype Ontology

Neuronal loss in basal ganglia. A reduction in the number of nerve cells in the basal ganglia. [https://orcid.org/0000-0002-0736-9199, PMID:13729575]

Exact source: HP:0200147

Members (5):
HTT IARS2 MAPT SCO2 VRK1
